microRNA set: INO80
Species: Homo sapiens
Database: miEAA, TransmiR Transcription factors precursor

microRNAs (5):
hsa-mir-10396a, hsa-mir-3648-2, hsa-mir-4485, hsa-mir-663a, hsa-mir-8075
